Disease: hereditary spastic paraplegia 88
Species: Danio rerio
Database: Alliance of Genome Resources disease annotations
Description: A hereditary spastic paraplegia characterized by infantile or early childhood onset of lower limb spasticity that slowly progresses with variable severity that has material basis in heterozygous mutation in the KPNA3 gene on chromosome 13q14.2.
Identifier: DOID:0070457
Synonyms: autosomal dominant spastic paraplegia 88; SPG88
Parent terms: is a autosomal dominant disease; is a hereditary spastic paraplegia
Evidence codes: IEA electronic annotation

Associated genes (1):
- kpna3 (karyopherin subunit alpha 3): implicated via orthology, IEA based on KPNA3 (Hsa)
